Organism: Homo sapiens
Source: miEAA, miRPathDB GO Biological process mature

microRNAs (6):
- hsa-miR-133b
- hsa-miR-200a-3p
- hsa-miR-624-3p
- hsa-miR-138-5p
- hsa-miR-323a-3p
- hsa-miR-27a-3p

microRNA set: paraxial mesoderm development
